Organism: Rattus norvegicus
Source: Gene Ontology annotations
Aspect: biological process
Evidence codes: IEA electronic annotation; ISO sequence orthology

Genes annotated directly (3):
- Csgalnact2 (chondroitin sulfate N-acetylgalactosaminyltransferase 2): involved in, IEA; ISO
- Chst14 (carbohydrate sulfotransferase 14): acts upstream of or within, ISO
- B3gat3 (beta-1,3-glucuronyltransferase 3): acts upstream of or within, ISO | involved in, ISO

Genes annotated directly: involved in, ISO (4):
Ust, Dse, B3galt6, Chst12

GO term: dermatan sulfate proteoglycan biosynthetic process
The chemical reactions and pathways resulting in the formation of dermatan sulfate proteoglycans, which consist of a core protein linked to a dermatan sulfate glycosaminoglycan. The dermatan sulfate chain is composed of the repeating disaccharide unit beta-(1,4)-D-hexuronic acid-beta-(1,3)-N-acetyl-D-galactosamine. Tthe former can be a mixture of sulfated and nonsulfated D-glucuronic and L-iduronic acids, and the latter can be O-sulfated. Dermatan sulfate chains are covalently linked to serine/threonine residues (O-linked) of the core protein via a tetrasaccharide linker sequence (xylose-galactose-galactose-glucuronate).
Identifier: GO:0050651
Synonyms: chondroitin sulfate B proteoglycan biosynthesis; chondroitin sulfate B proteoglycan biosynthetic process; dermatan sulfate proteoglycan anabolism; dermatan sulfate proteoglycan biosynthesis; dermatan sulfate proteoglycan formation; dermatan sulfate proteoglycan synthesis
Parent terms: is a proteoglycan biosynthetic process; is a dermatan sulfate proteoglycan metabolic process; is a protein O-linked glycosylation via xylose
